Set: PMC2553572__F2
Species: Homo sapiens
Database: Harmonizome dataset PFOCR Pathway Figure Associations 2023
Description: DSB repair pathways (Pathway Figure Optical Character Recognition, )
Study: PMC2553572
Link: https://pfocr.wikipathways.org/figures/PMC2553572__F2.html
Set type: pathway

Genes (10):
BRCA2, PNKP, XRCC4, ATM, RAD52, MRE11, RAD51, XRCC1, TDP1, ERCC1
